# PRKCI (protein kinase C iota)

Organism: Homo sapiens
Source: KEA3, Cheng.KSIN library
Content: kinase-substrate interactions compiled by Cheng and colleagues

Substrates (31):
- SRSF2 (serine and arginine rich splicing factor 2)
- MDM2 (MDM2 proto-oncogene)
- MAPT (microtubule associated protein tau)
- ETS1 (ETS proto-oncogene 1, transcription factor)
- HCLS1 (hematopoietic cell-specific Lyn substrate 1)
- PIR (pirin)
- RPS6KB2 (ribosomal protein S6 kinase B2)
- EIF4A3 (eukaryotic translation initiation factor 4A3)
- MDM4 (MDM4 regulator of p53)
- ENO1 (enolase 1)
- ASAP3 (ArfGAP with SH3 domain, ankyrin repeat and PH domain 3)
- MARK3 (microtubule affinity regulating kinase 3)
- ECT2 (epithelial cell transforming 2)
- EZR (ezrin)
- MARK2 (microtubule affinity regulating kinase 2)
- CSDC2 (cold shock domain containing C2)
- ABI2 (abl interactor 2)
- OTUD7B (OTU deubiquitinase 7B)
- FBXW7 (F-box and WD repeat domain containing 7)
- NRIP2 (nuclear receptor interacting protein 2)
- MLX (MAX dimerization protein MLX)
- RGCC (regulator of cell cycle)
- ZYX (zyxin)
- RPA2 (replication protein A2)
- SOX10 (SRY-box transcription factor 10)
- BMX (BMX non-receptor tyrosine kinase)
- MTA1 (metastasis associated 1)
- EIF2AK2 (eukaryotic translation initiation factor 2 alpha kinase 2)
- NUCLEOLIN (nucleolin multifunctional protein)
- AFDN (afadin, adherens junction formation factor)
- BAD (BCL2 associated agonist of cell death)
